CALML6 (Homo sapiens): relations recorded in curated interaction databases

CALML6 interacts with BRD1 (BioGRID) [PMID 31753913]; CYLD (BioGRID) [PMID 32303555]; DCAF6 (BioGRID) [PMID 36688959]; GCH1 (BioGRID) [PMID 19294699]; GRAMD1A (BioGRID) [PMID 33961781]; MAP3K7 (BioGRID) [PMID 32303555]; PCP4 (IntAct/BioGRID) [PMID 32296183].